Organism: Sus scrofa
Source: Gene Ontology annotations
Aspect: cellular component
Evidence codes: IBA biological aspect of ancestor; IEA electronic annotation

Genes annotated directly (1):
- CDC40 (cell division cycle 40): part of, IEA; IBA

Genes annotated directly: part of, IBA (22):
A0A8W4FPE7, A0A8W4FJN0, BCAS2, A0A4X1VV07, LSM7, SNRPN, SF3B1, HNRNPA3, PPIL2, A0A287B004, A0A287BAW7, A0A8W4FHW6, FRG1, SNRPD3, PHF5A, A0A5G2QMF2, A0A8W4FCQ0, RBMX2, F1SA35, A0A8W4FKH1, DHX16, RBM44

Genes annotated directly: part of, IEA (32):
CACTIN, CRNKL1, DDX23, DDX41, DHX38, EFTUD2, EIF4A3, GPATCH1, HNRNPH1, LOC102165761, LSM2, LSM3, MAGOH, MTREX, PABPC1, PPWD1, PRP4K, PRPF19, RALY, RBM8A, SART1, SF3A3, SF3B3, SLU7, SNRNP40,
SNRPA1, SNRPE, SNW1, SRRM1, SRRM2, TFIP11, XAB2

Genes annotated directly: part of, IBA; IEA (24):
AQR, CWC15, CWC22, CWC27, DHX35, DHX8, ESS2, HNRNPA1, ISY1, LOC100624586, PNN, PPIL1, PPIL3, PRPF6, PRPF8, SF3A1, SF3A2, SF3B2, SNRPD1, SNRPF, SNRPG, SYF2, WDR83, ZCCHC8

Further genes annotated to more specific terms (14):
SNIP1, RBM48, FAM32A, SCNM1, SF3B6, CASC3, GPKOW, A0A5G2QJP9, SF3B4, PRKRIP1, SNRPD2, SF3B5, NKAP, BUD13

GO term: catalytic step 2 spliceosome
A spliceosomal complex that contains three snRNPs, including U5, bound to a splicing intermediate in which the first catalytic cleavage of the 5' splice site has occurred. The precise subunit composition differs significantly from that of the catalytic step 1, or activated, spliceosome, and includes many proteins in addition to those found in the associated snRNPs.
Identifier: GO:0071013
Parent terms: is a spliceosomal complex; is a catalytic complex
Child terms with annotated genes: U2-type catalytic step 2 spliceosome (33); U12-type catalytic step 2 spliceosome (29)
